15914563-Table6
Homo sapiens, Harmonizome dataset GeneSigDB Published Gene Signatures

Study: PMID:15914563
Link: http://genesigdb.org/genesigdb/signaturedetail.jsp?signatureId=15914563-Table6
Set type: PubMedID
Association: gene-PubMedID associations by PubMedID of publication reporting gene signature
Measurement: association by data aggregation

Genes (24):
MMP17, BAK1, REL, MAP3K14, MAP3K4, TRAP1, TNFSF13, CRADD, TRAF5, PRKCE, MAP4K4, CCND2, HSPA8, HCK, MAP4K3, PAWR, ADAM17, PSMD2, IL2RB, FZD6, PRKCA, TRAF2, STAT4, PLCG2
